# NB4 HAEMATOPOIETIC AND LYMPHOID TISSUE

Organism: Homo sapiens
Source: Enrichr library Cancer Cell Line Encyclopedia
Set type: genes highly expressed in a cancer cell line relative to other lines
Resource: https://portals.broadinstitute.org/ccle/home

Genes (185):
ADGRE2, ADGRG3, ADORA3, AEBP2, AIF1, ANAPC5, ANKRD13D, ANKRD55, AOAH, ARL11, ARMH1, ASGR2, ATP8B4, AZU1, BAHCC1, BCL2L10, BIN2, BRAP, BTNL2, C1orf162, C3AR1, C9ORF38, CAMKK2, CARD8, CARD9,
CCDC169, CCDC61, CCDC9, CCL5, CD3D, CD93, CDC42, CEBPE, CHAT, CHRM5, CHST13, CHST4, CLEC11A, CLEC4D, COL23A1, CPXM1, CR1, CSF3R, CST7, CTSG, CTSW, CXorf65, CYBB, CYP2E1, CYSLTR1,
CYTL1, DEFA4, DHX34, DLEU2, EBF3, EIF3G, ELOVL3, EMID1, FAM78A, FCN1, FDX2, GAPT, GBGT1, GFI1, GIT2, GPR84, GRWD1, HAPLN4, HOXD13, HSH2D, HVCN1, IDI2, IL17RA, ILF3, IRAK3,
IRF2BP1, ITGAM, IZUMO1, KCNJ14, KRI1, KRTAP11-1, LGALS12, LHX6, LOC100128554, LOC100288432, LOC100505875, LOC100506585, LOC100506776, LOC100506874, LOC100507525, LOC219731, LOC285547, LOC285548, LOC285768, LOC401321, LOC728606, LOC729570, LST1, MATK, MCEMP1,
MIR31HG, MIR646HG, MLC1, MMP9, MNDA, MPO, MRPL4, MS4A3, MS4A7, MYO1F, MYPOP, NFAM1, NFE2, NKX3-2, NLRC3, NLRP3, NMBR, NME8, NTN3, NTNG2, NXF3, OLIG1, OLIG2, OSBPL5, PARVG,
PIWIL4, PLEK, PLPPR3, PPP2R2D, PRG2, PRG3, PROK2, PRTN3, PSTPIP1, PTPRCAP, PTPRN2, RAB28, RALGAPA2, RASGRP2, RAVER1, RET, RETN, RGS18, RHEX, RILPL2, RNASE2, RNASE2CP, RNASE3, ROPN1L, RPA4,
RPGR, S1PR3, SAE1, SBNO1, SIGLEC17P, SIGLEC5, SIRPB1, SIRPD, SIRPG, SLC22A16, SNAI3, SNORA74A, SPATA46, SPHK2, SPI1, SPNS3, STAB1, STAR, SUCNR1, TBXAS1, TEKT2, TM7SF3, TMEM160, TNF, TNFSF14,
TRDC, TRERF1, TSKS, UBAP2, UROC1, WT1, WT1-AS, ZC3HAV1L, ZNF317, ZSCAN25
